# Cdc45 (Cell division cycle 45)

Organism: Drosophila melanogaster
Source: TransmiR v3, ChIP-seq

Level 1: binding at a predicted promoter (1):
dme-mir-10404
